Phenotype: conditional attraction to bacterial lawn
Species: Caenorhabditis elegans
Database: WormBase phenotype annotations
Description: Animals show a stronger preference for a particular bacterium that has been grown under conditions that differ from a control lawn.
Identifier: WBPhenotype:0002373
Parent terms: is a feeding behavior variant; is a response to bacteria variant

Genes whose perturbation gives this phenotype (1):
- osm-9 (Ion transport domain-containing protein): (allele) WBPaper00048410
